Relations of Homo sapiens FZD1 in MSigDB transcription factor motif sets, through Pathway Commons

FZD1 has its expression controlled by E2F1; EGR1; GATA3; HAND1; HNF1A; LEF1; RFX1; SMAD3; ZEB1.